# abnormal cell shape

Organism: Schizosaccharomyces pombe
Source: PomBase single-locus phenotype annotations
Further genes annotated only to more specific terms: 1649

A cell morphology phenotype in which a cell has an abnormal shape.

Genes whose perturbation gives this phenotype (3):
- ccp1 (CENP-A histone disassembly chaperone Ccp1): ccp1+ (wild_type, Overexpression, Other) PMID:27666591
- cdc42 (Rho family GTPase Cdc42): cdc42+ (wild_type, Knockdown, microscopy) PMID:41855172
- rsp1 (random septum position protein, DNAJ domain protein Rsp1): rsp1-1 (amino_acid_mutation, Not assayed or wild type, microscopy) PMID:15068790

Identifier: FYPO:0001126
Parent terms: is a abnormal cell morphology
Child terms with annotated genes: tapered cell (146); pear-shaped cell (52); thin cell (4); spheroid cell (155); abnormal vegetative cell shape (1584); inviable spore with abnormal shape (7); abnormal spore shape (10); narrow cell fusion site following mating (6); T-shaped cell (28); bent cell (18); increased cell diameter (126); increased cell length (956)
